Structure: ABplpaapaa
Species: Caenorhabditis elegans
Database: Alliance of Genome Resources curated wild-type expression
Description: embryonic cell
Identifier: WBbt:0005882
Parent terms: is a embryonic cell

Genes expressed here (3):
- egl-18 (Putative transcription factor egl-18): (Nematoda Life Stage, in situ reporter) PMID:11532911
- elt-6 (Transcription factor elt-6): (Nematoda Life Stage, in situ reporter) PMID:11532911
- ten-1 (EGF-like domain-containing protein;Teneurin-1;Tox-GHH domain-containing protein): (Nematoda Life Stage, in situ reporter) PMID:15936327
